Gene set: Facial paralysis
Species: Homo sapiens
Database: Enrichr library Jensen DISEASES
Set type: genes associated with a disease
Resource: http://diseases.jensenlab.org/

Genes (14):
- MARVELD1 (MARVEL domain containing 1)
- LIPN (lipase family member N)
- HOXA2 (homeobox A2)
- ANKH (ANKH inorganic pyrophosphate transport regulator)
- RPL8 (ribosomal protein L8)
- LRP5 (LDL receptor related protein 5)
- CADM1 (cell adhesion molecule 1)
- CD82 (CD82 molecule)
- FKBP4 (FKBP prolyl isomerase 4)
- MTRNR2L5 (MT-RNR2 like 5 (pseudogene))
- PODXL2 (podocalyxin like 2)
- HOXB1 (homeobox B1)
- KANTR (KANTR integral membrane protein)
- MTRNR2L4 (MT-RNR2 like 4 (pseudogene))
